high-density lipoprotein particle binding
Bos taurus, Gene Ontology annotations

Binding to high-density lipoprotein particle, a lipoprotein particle with a high density (typically 1.063-1.21 g/ml) and a diameter of 5-10 nm that contains APOAs and may contain APOCs and APOE.

Identifier: GO:0008035
Synonyms: HDL binding
Parent terms: is a lipoprotein particle binding
Aspect: molecular function
Evidence codes: IBA biological aspect of ancestor; IEA electronic annotation

Genes annotated directly (3):
- SCARB1 (scavenger receptor class B member 1): enables, IEA
- APOA2 (apolipoprotein A2): enables, IBA
- APOA1 (apolipoprotein A1): enables, IEA
